Relations of Homo sapiens PHC1 in curated interaction databases, through Pathway Commons

PHC1 interacts with A2M (BioGRID) [PMID 33961781]; ADGRG2 (HPRD) [PMID 12167701]; ATRX (BioGRID) [PMID 34162889]; BAG2 (BioGRID) [PMID 33961781]; BCOR (BioGRID) [PMID 24981860]; BCORL1 (BioGRID) [PMID 24981860]; BMI1 (BIND/IntAct/DIP/BioGRID/HPRD) [PMID 9009205, 9121482, 9199346, 12167701, 15563468, 19636380 and 8 more]; BRD4 (BioGRID) [PMID 30554943]; C10orf88 (BioGRID) [PMID 33961781]; CBX2 (IntAct/BioGRID) [PMID 22325352, 24981860, 27705803, 28514442, 33961781]; CBX4 (BIND/IntAct/BioGRID/HPRD) [PMID 9199346, 12167701, 15563468, 21282530, 22078878, 22325352 and 5 more]; CBX6 (IntAct/BioGRID) [PMID 22325352, 24981860, 27705803, 28514442, 33961781]; CBX7 (IntAct/BioGRID) [PMID 24981860, 27705803, 28514442, 33961781]; CBX8 (IntAct/BioGRID) [PMID 17332741, 22325352, 24981860, 26496610, 27705803, 28514442 and 1 more]; CRYAA (BioGRID) [PMID 24453475]; CSNK2A1 (IntAct/BioGRID) [PMID 28514442, 33961781]; CSNK2A2 (BioGRID) [PMID 24981860]; E2F6 (BioGRID) [PMID 24981860]; EED (BioGRID) [PMID 24457600]; ELAVL1 (BioGRID) [PMID 19322201]; FAM9A (IntAct/BioGRID) [PMID 32296183]; FBRS (BioGRID) [PMID 24981860]; FN1 (BioGRID) [PMID 33961781]; FXR1 (IntAct) [PMID 21653829]; GATA4 (BioGRID) [PMID 35182466].
PHC1 interacts with GMNN (HPRD) [PMID 14973489]; H2BC10 (IntAct/BioGRID) [PMID 25281560, 34079125]; H2BC21 (BioGRID) [PMID 35271311]; H2BC4 (IntAct/BioGRID) [PMID 25281560, 34079125]; H2BC6 (IntAct/BioGRID) [PMID 25281560, 34079125]; H2BC7 (IntAct/BioGRID) [PMID 25281560, 34079125]; H2BC8 (IntAct/BioGRID) [PMID 25281560, 34079125]; H3C1 (BioGRID) [PMID 36089195]; H3C10 (BioGRID) [PMID 36089195]; H3C11 (BioGRID) [PMID 36089195]; H3C12 (BioGRID) [PMID 36089195]; H3C2 (BioGRID) [PMID 36089195]; H3C3 (BioGRID) [PMID 36089195]; H3C4 (BioGRID) [PMID 36089195]; H3C6 (BioGRID) [PMID 36089195]; H3C7 (BioGRID) [PMID 36089195]; H3C8 (BioGRID) [PMID 36089195]; HDAC2 (BioGRID) [PMID 22325352]; HSPA1A (HPRD) [PMID 12167701]; HSPA1B (HPRD) [PMID 12167701]; HSPA2 (BioGRID) [PMID 33961781]; HSPA8 (IntAct/HPRD) [PMID 16169070]; KDM2B (BioGRID) [PMID 24981860]; L3MBTL2 (BioGRID) [PMID 24981860]; MDC1 (IntAct/BioGRID) [PMID 29656893].
PHC1 interacts with MESP1 (BioGRID) [PMID 36413948]; MGA (BioGRID) [PMID 24981860]; NANOG (BioGRID) [PMID 26687479]; NFS1 (BioGRID) [PMID 33961781]; NPTXR (BioGRID) [PMID 28514442, 33961781]; PARP1 (BioGRID) [PMID 34079125]; PCGF1 (BioGRID) [PMID 24981860]; PCGF2 (IntAct/DIP/BioGRID) [PMID 19636380, 20601937, 22325352, 23523425, 24981860, 27705803 and 4 more]; PCGF3 (IntAct/BioGRID) [PMID 24981860, 32296183]; PCGF5 (BioGRID) [PMID 24981860]; PCGF6 (BioGRID) [PMID 24981860]; PHC2 (IntAct/BioGRID/HPRD) [PMID 9121482, 12167701, 15563468, 16189514, 22325352, 24981860 and 2 more]; PHC3 (IntAct/BioGRID) [PMID 22325352, 24981860, 28514442, 33961781]; PIAS2 (BioGRID) [PMID 25416956]; PPIL3 (BioGRID) [PMID 34133714]; PPP1CA (IntAct/BioGRID) [PMID 22321011]; PPP1CC (BioGRID) [PMID 23080069]; PRNP (BioGRID) [PMID 36543142]; RBM14 (BioGRID) [PMID 33961781]; RING1 (IntAct/BioGRID/HPRD) [PMID 9199346, 12167701, 22325352, 24981860, 27705803, 28514442 and 1 more]; RNASEL (HPRD) [PMID 12167701]; RNF2 (IntAct/BioGRID/HPRD) [PMID 12167701, 12183370, 18650381, 22325352, 24981860, 26496610 and 3 more]; RNF4 (IntAct/BioGRID) [PMID 32296183]; RYBP (BioGRID) [PMID 24981860]; SCMH1 (IntAct/BioGRID/HPRD) [PMID 10653359, 12167701, 22325352, 24981860, 28514442, 33961781].
PHC1 interacts with SCML1 (IntAct/BioGRID) [PMID 22325352, 27705803, 28514442, 33961781]; SDCBP2 (IntAct/BioGRID) [PMID 32296183]; SFMBT1 (IntAct/BioGRID/HPRD) [PMID 16189514]; SFMBT2 (IntAct/BioGRID) [PMID 28514442, 32296183, 33961781]; SIAH1 (BioGRID) [PMID 25416956]; SKP1 (BioGRID) [PMID 24981860]; SMARCA5 (HPRD) [PMID 12167701]; SP100 (BioGRID) [PMID 25416956]; SUMO1 (BioGRID) [PMID 25416956]; SUMO1P1 (BioGRID) [PMID 25416956]; TERF2IP (BioGRID) [PMID 34079125]; TET2 (BioGRID) [PMID 30404004]; TRPM3 (IntAct/BioGRID) [PMID 28514442, 33961781]; TUBA1C (IntAct/BioGRID) [PMID 27705803]; UBE2I (IntAct/BioGRID/HPRD) [PMID 16189514]; YAF2 (BioGRID) [PMID 24981860]; ZCCHC7 (BioGRID) [PMID 25416956].
PHC1 is in a complex with BMI1 (IntAct/CORUM) [PMID 9121482, 9199346, 12167701, 14681455, 22325352, 26711500 and 7 more]; CBX2 (IntAct/CORUM) [PMID 12167701, 14681455, 22325352, 28087428, 34009336, 34680880]; CBX4 (IntAct/CORUM) [PMID 9199346, 12167701, 14681455, 22325352, 26711500, 28087428 and 2 more]; CBX6 (IntAct) [PMID 14681455, 26711500, 28087428, 29089522, 33202645, 34009336 and 1 more]; CBX7 (IntAct) [PMID 14681455, 20696397, 28087428, 33202645, 34009336, 34659360 and 1 more]; CBX8 (IntAct/CORUM) [PMID 12167701, 14681455, 28087428, 33202645, 34009336, 34592789 and 1 more]; HSPA1A (CORUM) [PMID 12167701]; PCGF2 (IntAct) [PMID 14681455, 20696397, 22325352, 26711500, 28087428, 29089522 and 5 more]; PHC2 (CORUM) [PMID 9121482, 12167701]; PHC3 (CORUM) [PMID 12167701]; RING1 (IntAct/CORUM) [PMID 9199346, 12167701, 14681455, 22325352, 26711500, 28087428 and 6 more]; RNF2 (IntAct/CORUM) [PMID 12167701, 14681455, 20696397, 22325352, 26711500, 28087428 and 6 more]; SCMH1 (CORUM) [PMID 12167701]; SMARCA5 (CORUM) [PMID 12167701]; YY1 (CORUM) [PMID 12167701].